Organism: Mus musculus
Source: MSigDB 2026.2.Mm, Mammalian Phenotype Ontology

Members (20):
- Cbfb (core binding factor beta)
- Cdk6 (cyclin dependent kinase 6)
- Fli1 (Fli1 proto-oncogene, ETS transcription factor)
- Foxp3 (forkhead box P3)
- Fubp1 (far upstream element (FUSE) binding protein 1)
- Fut7 (fucosyltransferase 7)
- Ifng (interferon gamma)
- Ikbkg (inhibitor of kappaB kinase gamma)
- Il6st (interleukin 6 signal transducer)
- Jak1 (Janus kinase 1)
- Ly6a (lymphocyte antigen 6 family member A)
- Med1 (mediator complex subunit 1)
- Meis1 (Meis homeobox 1)
- Mpl (Mpl proto-oncogene, thrombopoietin receptor)
- Mxra7 (matrix-remodelling associated 7)
- Osmr (oncostatin M receptor)
- Rgs18 (regulator of G-protein signaling 18)
- Thpo (thrombopoietin)
- Ttc7 (tetratricopeptide repeat domain 7)
- Zfpm1 (zinc finger protein, multitype 1)

Gene list: MP_DECREASED_MEGAKARYOCYTE_CELL_NUMBER
reduced number of the giant 50 to 100 micron diameter cells with greatly lobulated nuclei found in the bone marrow; mature blood platelets are released from their cytoplasm
Exact source: MP:0008255
